Disease: TIMES Syndrome
Species: Homo sapiens
Database: Rat Genome Database disease ontology annotations
Description: An autosomal dominant multisystem disorder characterized by considerable phenotypic variability, but overlapping features include telangiectasia, impaired intellectual development, microcephaly, metaphyseal dysplasia, eye abnormalities, and short stature. Caused by heterozygous mutation in the LRRC8C gene on chromosome 1p22.
Identifier: DOID:9009275
Synonyms: telangiectasia, impaired intellectual development, microcephaly, metaphyseal dysplasia, eye abnormalities, and short stature; TIMES
Parent terms: is a metaphyseal dysplasia; is a intellectual disability; is a microcephaly; is a telangiectasis; is a Dwarfism; is a Eye Abnormalities
Evidence codes: IAGP association of genotype and phenotype

Genes annotated directly (1):
- LRRC8C (leucine rich repeat containing 8 VRAC subunit C): IAGP from ClinVar; IAGP from OMIM
